# congenital disorder of glycosylation type IIl

Organism: Saccharomyces cerevisiae S288C
Source: Alliance of Genome Resources disease annotations
Evidence codes: IEA electronic annotation

A congenital disorder of glycosylation type II that has material basis in an autosomal recessive mutation of the COG6 gene on chromosome 13q14.11.

Associated genes (1):
- COG6 (Golgi transport complex subunit COG6): implicated via orthology, IEA based on COG6 (Hsa)

Identifier: DOID:0070264
Synonyms: CDG2L; CDG IIl; CDGIIl; CDG syndrome type IIL; COG6-CGD; COG6-CONGENITAL DISORDER OF GLYCOSYLATION
Parent terms: is a congenital disorder of glycosylation type II; is a autosomal recessive disease
